Organism: Homo sapiens
Source: ChEA3 tissue library, heart
Content: genes co-expressed with the factor in samples of this tissue

Co-expressed genes (300):
RP4-608O15.3, HAO1, HMGN1P13, BNIP3P34, TAS2R8, AC006499.7, SLCO1B3, MRPS10P1, RP11-311D14.1, RP11-12A20.8, ANKRD26P3, OR5AK4P, H1-6, SLFN14, MTAPP1, RP11-565J7.1, MS4A1, FOLH1B, KATNBL1P5, RPL39P34, SPATA19, RP11-29B11.5, AFM, F13B, RPL18AP14,
RPS23P5, CTB-51E13.1, CTC-436P18.5, BNIP3P29, OR6N1, LLPHP2, COX6CP8, RP11-633G11.1, RP11-395E19.4, AC006116.14, OR8B10P, UQCRBP3, NDUFB5P2, RP11-347H15.3, AC008694.2, GNG5P3, RP11-295D4.7, PSAT1P3, PGBD3, RP11-378I6.3, RP11-367O10.1, AC119403.1, SOD2P1, OR6K3, AL355480.1,
POU1F1, RP11-275I14.2, KATNBL1P3, AC092013.1, RP11-93H12.3, OR13G1, RP11-30P6.1, MRPS21P9, AC079753.5, OR2B2, AC073069.2, CTD-2313N18.8, RPL32P35, RP11-139E19.2, RP11-62C3.8, RP11-317B17.3, RP11-399E6.2, POLR2CP1, RP3-366N23.4, RP11-368M16.3, RP11-440D17.5, RSL24D1P5, RP3-428A13.1, CTD-3141N22.1, TRIM10,
RP4-735N21.1, RP11-432B6.1, RP11-354B3.1, RP11-278C7.2, RP1-3E10.2, SLC22A16, SLCO1B7, AC013267.1, KATNBL1P2, HMGN1P16, RPF2P1, RP3-339A18.3, CT45A10, CFL1P8, RP11-511P7.4, THUMPD3P1, MTCO3P17, MTCO3P4, RP11-551G24.3, PRNT, AC093162.3, OR2W6P, AC007559.1, OR5AK3P, RP11-263C24.3,
OR2A13P, RP11-457I16.4, HAL, FMO7P, AC104651.3, GMCL2, DPRXP3, OR13C1P, IGKV2D-36, RP11-492L8.1, TLK1P1, BRD7P6, RP3-495O10.1, RP1-249C1.1, USP12PY, CTD-2272G21.1, OR14A16, CTD-2151A2.2, AC006262.11, RP1-199H16.6, IFNWP15, RP11-376N17.4, RPL38P1, RP11-719K4.7, RP3-388N15.2,
RPP40P2, RP11-561N12.8, MTND1P24, DYNLL1P6, RP11-244K5.7, RP11-4K3__A.3, RP11-402P6.6, RP11-710E1.1, ZNF847P, RP11-659P15.2, MTCO1P8, GPR33, RP11-632K21.7, AC007557.5, TRAJ40, OR2L9P, GCNT1P4, WBP1LP6, OR2L8, CTA-326K9.1, RP4-714D9.4, RP11-59D5__B.3, MTND5P5, OTOL1, MEAF6P1,
RP11-241K18.2, RP11-296L22.7, RP11-467N20.11, EEF1A1P39, MORF4L1P5, RP11-50I19.1, IFIT1B, RP11-598O12.1, MTND5P6, AC123900.2, GSTA8P, CFAP53P1, AL022345.11, RP11-456A14.1, RP11-182N22.7, PRG3, RP4-576H24.2, RP11-69M1.1, AP001342.1, RP11-293D9.2, RP11-132J14.3, MTATP6P21, AC142525.1, CTB-60E11.11, AC092646.1,
SNX18P24, PPBPP2, MZT1P1, RP13-210D15.1, ACTR3BP4, CYCSP11, OR52Y1P, RP1-180M12.1, CENPUP2, RP11-98D18.7, RP11-127H13.1, CTC-523E23.9, OR11M1P, HAUS1P3, RPS20P14, IGHV1OR15-4, RP11-361C13.1, RP11-172C16.5, RP11-652G5.1, RP11-560O20.1, RPS24P12, TMEM244, AL672296.1, NEUROD4, RP1-63P18.2,
RP11-137L10.5, AL022345.7, RP5-901A4.4, RP11-588L15.1, RP11-598D12.2, RP11-429A20.2, RP13-488H8.1, CTB-179I1.2, RP11-224O19.4, RP11-318K12.1, COX6CP15, RP11-895M11.2, AC063976.1, RP11-382M14.1, ABCA12, AC006960.5, NDUFAF4P1, AP000445.1, MTND4P34, FANCD2P2, CAPSL, COP1P1, RP11-32P22.1, RP11-525E9.1, AC090283.3,
SNRPFP2, RP11-55C6.1, OR6R1P, NF1P7, RP11-466G12.3, RP1-66H9.1, SIGLEC30P, AC096775.2, CIMAP2, RPS29P2, ZDHHC20P4, RP4-743O11.1, RP1-261G23.4, RP11-382H24.2, CYCSP5, RP3-352A20.1, RP11-119F7.6, LUZP4P1, RP1-125I3.4, MTCO3P23, RP11-277I20.3, RP11-642D6.1, RP11-255M6.1, TXNP1, RP11-223J6.1,
RP11-719N22.1, TRDV1, GCG, RPS3AP3, IGHV3-71, RP11-27M5.1, RP11-361A23.2, MICOS10P4, OR3A1, FAM177B, PCNPP4, RPL7AP61, IGHV3OR15-7, RPL35AP30, SPATA22, RPL21P112, GYPA, RP11-157D18.2, RP11-479G22.7, ISCA1P2, RP11-136I13.2, RP11-359H18.2, AC008069.2, C2orf69P1, TAF13P2,
AF241726.2, AC005336.4, CD46P1, MTND4LP24, RP11-18O15.1, RP11-58O3.1, TAS2R41, CT45A5, RP11-346C16.6, BOLA2P1, SPINT3, RP11-373A6.1, AC138472.4, RP11-15H20.2, RP6-191P20.3, RP11-735A19.3, C11orf40, DUX4L32, RP11-386M24.1, OR8G5, FAM231B, OOSP2, AC114760.1, RP11-276H19.4, BCAS2P3

Transcription factor: SPIC (Spi-C transcription factor)
